Organism: Homo sapiens
Source: Probes & Drugs

Targets (4):
- OPRD1 (opioid receptor delta 1): biochemical pActivity 4.81; cellular pActivity 4.82
- OPRK1 (opioid receptor kappa 1): cellular pActivity 5.87
- OPRL1 (opioid related nociceptin receptor 1): cellular pActivity 7.47
- OPRM1 (opioid receptor mu 1): cellular pActivity 4.93

Compound: PD091317
